dolichyl-phosphate beta-D-mannosyltransferase activity
Bos taurus, Gene Ontology annotations

Catalysis of the reaction: GDP-mannose + dolichyl phosphate = GDP + dolichyl D-mannosyl phosphate.

Identifier: GO:0004582
Synonyms: dolichol-phosphate-mannose synthase activity; DPM synthase activity
Parent terms: is a mannosyltransferase activity
Aspect: molecular function
Evidence codes: IBA biological aspect of ancestor; IEA electronic annotation; ISS sequence or structural similarity

Genes annotated directly (1):
- DPM1 (dolichyl-phosphate mannosyltransferase subunit 1, catalytic): enables, IEA; ISS; IBA
